Organism: Homo sapiens
Source: MSigDB 2026.2.Hs, Human Phenotype Ontology

Members (164):
ACTB, ACTG1, AFF4, AGL, AIP, ALPK3, ARID2, ASXL1, ATP7A, B9D1, B9D2, BCKDK, BICRA, BMP2, BRAF, CC2D2A, CCDC88A, CDC42BPB, CDK5, CEP290, CILK1, CLCF1, CLCN3, CPE, CREBBP,
CRLF1, CSPP1, DDB1, DDX3X, DLK1, DOT1L, DPM1, DPYD, DTYMK, EDN1, EEF1A2, EIF2S3, ELMO2, ELN, EP300, ESAM, EXTL3, FASTKD5, FAT4, FBN1, FBXO11, FGF3, FLNA, GATA4, GNAI3,
GNAS, GNB2, GNPTAB, GON4L, GPR101, GTF3C3, GTPBP1, GTPBP2, H1-4, HDAC9, HEATR3, HRAS, HSPG2, IARS1, IDUA, IER3IP1, IFT122, IFT140, IFT52, INTS1, JKAMP, KCNH1, KDM6B, KIDINS220, KIF11,
KLHL7, KMT2B, KMT2E, KRAS, LARS1, LIFR, LMNA, LMX1B, LTBP3, MAP2K1, MAP2K2, MAP3K7, MEG3, MKS1, MLXIPL, MOCS1, MOCS2, MTHFS, MYT1L, NALCN, NEK9, NOTCH2, NRAS, OCRL, PAN2,
PCLO, PCNT, PIGB, PIGN, PIGQ, PIK3CA, PLCB4, PPP1R15B, PSPH, PTH1R, PUF60, PURA, RNU4-2, RPGRIP1, RPGRIP1L, RSPO2, RTL1, SC5D, SEL1L, SETD1A, SETD1B, SH3BP2, SH3PXD2B, SHANK3, SIM1,
SLC26A2, SLC29A3, SLC35A2, SLC37A4, SNX14, SON, SOX11, SPTBN1, STAG2, STX16, STXBP1, TAFAZZIN, TBCE, TBL1XR1, TBX4, TCF4, TCTN1, TCTN2, TCTN3, TECPR2, TFE3, TGDS, TMEM107, TMEM216, TMEM231,
TMEM237, TMEM67, TRMT10A, TXNDC15, UFC1, VPS33A, WAC, WDR19, WDR26, WDR35, WNT3, YARS1, ZNHIT3, ZPR1

Set: HP_FULL_CHEEKS
Full cheeks. Increased prominence or roundness of soft tissues between zygomata and mandible. [https://orcid.org/0000-0002-2972-5481]
Exact source: HP:0000293
